PLCB2 (Homo sapiens): relations recorded in curated interaction databases

PLCB2 interacts with ALK (IntAct/BioGRID) [PMID 14968112]; CTNNAL1 (IntAct) [PMID 21115837]; GNAQ (BioGRID/HPRD) [PMID 11753430, 21940795]; HNRNPCL2 (IntAct/BioGRID) [PMID 30021884]; KIF14 (BioGRID) [PMID 31586073]; MAP2K3 (BioGRID/HPRD) [PMID 12054652]; MAP2K6 (BioGRID/HPRD) [PMID 12054652]; MAPK14 (BioGRID) [PMID 12054652]; NHERF1 (HPRD) [PMID 10980202]; NHERF2 (BioGRID) [PMID 10748023]; NPM1 (IntAct) [PMID 14968112]; RAC1 (IntAct/DIP) [PMID 17115053]; RIGI (BioGRID) [PMID 32513696]; SNCA (BioGRID) [PMID 15641770]; SPON1 (HPRD) [PMID 11941371]; TBXA2R (BioGRID) [PMID 21940795]; TRPC3 (HPRD) [PMID 15623527]; TRPM7 (BioGRID) [PMID 11941371]; WDR26 (BioGRID) [PMID 23625927]; WDR36 (BioGRID) [PMID 21940795].